protein tyrosine kinase activity
Caenorhabditis elegans, Gene Ontology annotations

Catalysis of the reaction: ATP + a protein tyrosine = ADP + protein tyrosine phosphate.

Identifier: GO:0004713
Synonyms: protein-tyrosine kinase activity
Parent terms: is a protein kinase activity
Child terms with annotated genes: transmembrane receptor protein tyrosine kinase activity (34); non-membrane spanning protein tyrosine kinase activity (44)
Aspect: molecular function
Evidence codes: EXP inferred from experiment; IBA biological aspect of ancestor; IDA direct assay; IEA electronic annotation; IMP mutant phenotype; ISS sequence or structural similarity; TAS traceable author statement

Genes annotated directly (18):
- ark-1 (Ack-related non-receptor tyrosine kinase): enables, IEA; ISS; IBA
- cam-1 (Tyrosine-protein kinase receptor cam-1): enables, EXP PMID:25029443; IEA
- csk-1 (Serine-threonine/tyrosine-protein kinase catalytic domain-containing protein;Tyrosine-protein kinase csk-1): enables, IMP (has input src-1; has input src-2) PMID:12527374; IEA
- daf-2 (Insulin-like receptor subunit beta;Protein kinase domain-containing protein;receptor protein-tyrosine kinase): enables, IEA; ISS
- ddr-2 (Discoidin domain-containing receptor tyrosine kinase B): enables, IDA PMID:27984580; IDA PMID:31371405; IEA
- frk-1 (Fer-related kinase 1): enables, EXP PMID:15958510; IEA
- hpk-1 (Homeodomain-interacting protein kinase 1): enables, IBA
- jkk-1 (Dual specificity mitogen-activated protein kinase kinase jkk-1): enables, EXP PMID:10393177; IEA
- mbk-1 (Dual specificity tyrosine-phosphorylation-regulated kinase mbk-1): enables, EXP PMID:12618396; IEA
- mbk-2 (Dual specificity tyrosine-phosphorylation-regulated kinase mbk-2): enables, IMP PMID:17869113; EXP PMID:18199581; EXP PMID:19879842; IEA; 1 more
- mek-1 (Dual specificity mitogen-activated protein kinase kinase mek-1): enables, EXP PMID:15116070; IEA
- mes-1 (Protein mes-1): enables, IEA; ISS PMID:11003841
- sek-1 (Dual specificity mitogen-activated protein kinase kinase sek-1): enables, EXP PMID:11751572; IEA
- src-1 (Tyrosine protein-kinase src-1): enables, EXP PMID:12527374; EXP PMID:19210548; IDA (has input UniProtKB:W6RRW6) PMID:20226672; IDA (has input mig-13) PMID:32513699; 2 more
- src-2 (Tyrosine protein-kinase src-2): enables, EXP PMID:12527374; IEA
- svh-2 (Tyrosine-protein kinase receptor svh-2): enables, IDA PMID:27984580; IEA
- vab-1 (Ephrin receptor 1): enables, IDA (has input daf-18; has input vab-1) PMID:19853560; IEA
- wee-1.1 (Membrane-associated tyrosine- and threonine-specific cdc2-inhibitory kinase wee-1.1): enables, TAS PMID:10209262

Genes annotated directly: enables, IEA; IBA (10):
- C18H7.4 (Tyrosine-protein kinase)
- R05H5.4 (Tyrosine-protein kinase)
- Y116A8C.38 (Tyrosine-protein kinase)
- abl-1 (F-actin binding domain-containing protein;Tyrosine-protein kinase;Tyrosine-protein kinase abl-1)
- trk-1 (Protein kinase domain-containing protein)
- sid-3 (Tyrosine-protein kinase sid-3)
- kin-24 (Tyrosine-protein kinase)
- Y116A8C.24 (Tyrosine-protein kinase)
- R151.1 (Protein kinase domain-containing protein)
- ZC581.7 (Tyrosine-protein kinase)

Genes annotated directly: enables, IEA (55):
- hir-1 (receptor protein-tyrosine kinase)
- old-1 (Tyrosine-protein kinase receptor old-1)
- W03A5.1 (Protein kinase domain-containing protein)
- kin-16 (Receptor-like tyrosine-protein kinase kin-16)
- spe-8 (Spermatocyte protein spe-8)
- Y43C5B.2 (Tyrosine-protein kinase)
- C55C3.4 (Tyrosine-protein kinase)
- ksr-2 (Kinase suppressor of Ras B)
- kin-15 (Receptor-like tyrosine-protein kinase kin-15;receptor protein-tyrosine kinase)
- T06C10.3 (Tyrosine-protein kinase)
- mkk-4 (MAP kinase kinase mkk-4)
- ver-4 (Tyrosine-protein kinase receptor ver-4)
- ZK622.1 (Tyrosine-protein kinase)
- Y52D5A.2 (Tyrosine-protein kinase)
- F22B3.8 (Tyrosine-protein kinase)
- C25A8.5 (Tyrosine-protein kinase)
- kin-26 (Tyrosine-protein kinase)
- F26E4.5 (Tyrosine-protein kinase)
- F23C8.7 (Tyrosine-protein kinase)
- C35E7.10 (Tyrosine-protein kinase)
- W01B6.5 (Tyrosine-protein kinase)
- lin-2 (Protein lin-2)
- kin-14 (Tyrosine-protein kinase)
- B0252.1 (Protein kinase domain-containing protein)
- C34F11.5 (Tyrosine-protein kinase)
- Y69E1A.3 (Tyrosine-protein kinase)
- F59F5.3 (Protein kinase domain-containing protein)
- ver-3 (Tyrosine-protein kinase receptor ver-3)
- F57B9.8 (Tyrosine-protein kinase)
- scd-2 (ALK tyrosine kinase receptor homolog scd-2)
- let-23 (Receptor tyrosine-protein kinase let-23;receptor protein-tyrosine kinase)
- T25B9.5 (Tyrosine-protein kinase)
- kin-9 (Protein kinase domain-containing protein)
- M176.9 (Tyrosine-protein kinase)
- kin-30 (Protein kinase domain-containing protein)
- C03B1.5 (Putative tyrosine-protein kinase C03B1.5)
- old-2 (receptor protein-tyrosine kinase)
- K09B11.5 (Tyrosine-protein kinase)
- F52C12.6 (Protein kinase domain-containing protein;non-specific serine/threonine protein kinase)
- W04G5.10 (receptor protein-tyrosine kinase)
- F59A3.8 (Tyrosine-protein kinase)
- mek-2 (Dual specificity mitogen-activated protein kinase kinase mek-2)
- T21G5.1 (Tyrosine-protein kinase)
- T25B9.4 (Tyrosine-protein kinase)
- F09G2.1 (Protein kinase domain-containing protein)
- R11E3.1 (Tyrosine-protein kinase)
- Y50D4B.6 (receptor protein-tyrosine kinase)
- egl-15 (Myoblast growth factor receptor egl-15;receptor protein-tyrosine kinase)
- F09A5.2 (Putative tyrosine-protein kinase F09A5.2)
- R09D1.12 (Protein kinase domain-containing protein)
- kin-5 (Tyrosine-protein kinase)
- Y47G6A.5 (Tyrosine-protein kinase)
- kin-32 (Inactive tyrosine-protein kinase kin-32)
- F11E6.8 (Protein kinase domain-containing protein;Serine-threonine/tyrosine-protein kinase catalytic domain-containing protein)
- kin-21 (Tyrosine-protein kinase)

Shown not to apply (3):
- nipi-4 (Protein nipi-4): enables, IBA
- rol-3 (Protein roller-3): enables, IBA
- Y38H6C.20 (Protein kinase domain-containing protein)

Further genes annotated to more specific terms (8):
- kin-36 (Protein kinase domain-containing protein)
- ddr-1 (Discoidin domain-containing receptor A)
- flor-1 (Protein kinase domain-containing protein)
- igcm-4 (receptor protein-tyrosine kinase)
- Y38H6C.20 (Protein kinase domain-containing protein)
- pig-1 (Maternal embryonic leucine zipper kinase)
- ver-1 (Protein ver-1)
- R09D1.13 (Protein kinase domain-containing protein)
